N-terminal peptidyl-glutamic acid acetylation
Xenopus laevis, Gene Ontology annotations

The acetylation of the N-terminal glutamic acid of proteins to form the derivate acetyl-glutamic acid.

Identifier: GO:0018002
Parent terms: is a N-terminal protein amino acid acetylation; is a peptidyl-glutamic acid modification
Aspect: biological process
Evidence codes: ISS sequence or structural similarity

Genes annotated directly (1):
- naa20.S (N(alpha)-acetyltransferase 20, NatB catalytic subunit S homeolog): acts upstream of or within, ISS
